Disease: frontotemporal dementia and/or amyotrophic lateral sclerosis 6
Species: Mus musculus
Database: Alliance of Genome Resources disease annotations
Description: An amyotrophic lateral sclerosis that has material basis in mutation in the VCP gene on chromosome 9p13.
Identifier: DOID:0060205
Synonyms: ALS14; amyotrophic lateral sclerosis 14; amyotrophic lateral sclerosis 14, with or without frontotemporal dementia; amyotrophic lateral sclerosis 14 without frontotemporal dementia; amyotrophic lateral sclerosis type 14; amyotrophic lateral sclerosis, with or without frontotemporal dementia
Parent terms: is a Frontotemporal Dementia and/or Amyotrophic Lateral Sclerosis
Evidence codes: IEA electronic annotation

Associated genes (1):
- Vcp (valosin containing protein): implicated via orthology, IEA based on CDC48 (Sce), TER94 (Dme), VCP (Hsa)
